Organism: Homo sapiens
Source: miEAA, NPInter precursor

microRNAs (8):
- hsa-mir-107
- hsa-mir-137
- hsa-mir-181c
- hsa-mir-181d
- hsa-mir-29c
- hsa-mir-411
- hsa-mir-448
- hsa-mir-6838

microRNA set: SRSF11
